Transcription factor: RUNX3 (RUNX family transcription factor 3)
Species: Homo sapiens
Database: ChEA3 tissue library, circulatory
Content: genes co-expressed with the factor in samples of this tissue

Co-expressed genes (300):
CD247, RP11-325O24.5, AC093826.1, P2RY10, PIK3R6, ZNF157, RPL23AP89, AC098614.1, CALM1P1, RP11-67P15.1, UGT2B4, BATF, CTD-2218G20.1, RP11-377K22.2, RP11-346C16.4, RP5-1052M9.1, ASZ1, RPL17P2, RPL23AP69, WFDC8, CXCR6, RPL11P5, AL645728.1, PBX4, EREG,
AL049758.2, RP11-553E24.1, NEU4, RPS7P6, ZSCAN10, FAUP2, RP3-507I15.1, FASLG, RPS20P21, RP5-1106E3.1, AC093142.2, EXD1, MIA, AC073610.5, ICOS, LINC03040, AP001052.1, RP11-269C4.1, RPS27P25, SH2D2A, GZMK, RP11-10F11.4, BCL11B, NBPF2P, RP1-249H1.3,
RP11-402P6.3, RP11-402P6.4, AC098831.4, CTD-3193K9.1, AL355480.4, PAEP, AC079922.2, AC145141.1, SUN3, RP11-19G24.2, RPL34P1, AC090602.2, RPS20P1, MORF4L1P5, RPL34P18, RP11-388B24.4, WNT10A, RP11-416H1.1, RPS20P24, RP11-389O22.4, CD2, SNRPFP1, AC002075.4, FAM178B, CTC-340A15.1,
RP11-339A11.1, CTD-2186M15.1, RPL37P25, RPL12P47, IGHVII-44-3, RPL23AP38, BIK, RP11-302F12.4, ATP5MKP1, ELOCP29, AC093106.6, ATP1B4, RPS27P22, RP11-332E4.1, RPL6P27, RPS27P14, RPL34P6, RPL31P50, RP11-486A14.1, RP11-405L18.4, RP11-345J4.6, IGHVII-23-1, NBPF17P, SAP18P2, AC019129.1,
CIR1P1, CREM, H3P44, AL049794.1, FANCD2OS, RP4-654H19.2, RP11-20O24.1, CD6, RP11-174N3.4, ODCP, ARL6IP1P2, RPL37P15, AC009413.2, RP3-476K8.4, RP11-69L16.5, RP11-53I6.1, RPL34P34, TERB1, RP5-1174J21.1, HMGN2P10, AC004953.1, RP11-445N18.3, RPL23AP73, RP11-216N21.2, PTMAP8,
RP11-325E5.4, RP11-6C10.1, RP11-347C18.1, AC079741.2, CTB-2L9.1, RPL31P28, NCF1C, SLC39A5, RP11-25I15.1, RP11-543P15.1, AP000936.1, RPL23AP19, RP11-193H5.8, RP1-273G13.2, RPL18AP15, CALM1P2, CLEC5A, RP11-218F4.2, RP11-283C24.2, AC007383.6, DBIP1, RP1-232L24.1, SNTN, RP11-1079K10.1, SRRM1P3,
RPS18P13, CORO1A, RP11-383G6.4, RP11-415I12.1, DTHD1, RP3-423B22.5, RP11-79E3.1, RPS20P10, RP5-837I24.5, OR4A14P, RPL34P31, SMIM35, PA2G4P4, RPL10P14, RPL21P43, ELOBP2, COX7A2P2, RP5-1099D15.1, TMPRSS3, AC013404.1, CD96, RPL10P3, KRT8P30, RP13-198D9.4, ELOCP2,
EEF1DP6, CTB-1048E9.7, RP11-57C19.2, RP11-227H15.7, RP5-882O7.1, RP11-289K10.1, RPS20P2, RP11-435F13.2, RP11-351E7.2, NDUFB9P2, CTB-47B8.1, RPL34P3, TPSB2, RPL32P28, RP11-402L1.12, SLC36A3, RP11-302F12.1, RP5-875O13.6, KRT42P, RPL37AP8, STAT4, ZEB2P1, CTD-2061E19.1, AC007347.1, RP11-543B16.1,
RPL17P51, GZMA, RPL30P5, RP11-115A15.2, RGPD1, AC009362.2, RPL23AP27, FAUP1, ELOCP33, RP11-156G14.6, AC007325.1, RPS15AP17, RP11-416L21.1, RPS15AP18, CD48, NCF1, EIF4A1P13, RP11-507M3.1, FAM133CP, RP11-208P4.1, RP11-390K5.1, PIWIL1, RP11-1042B17.2, RP4-799P18.5, RPL17P22,
RPL3P13, RPL21P122, AC025750.5, STMND1, GRAP2, AP000354.2, RP11-366M4.1, WASHC2EP, TPRG1, RP11-496H15.2, RP11-434J24.2, TMSB4XP2, RPL7P60, GJB2, FBXW10, CD5, RPS5P2, SPATA31A7, CTD-3214H19.12, NBPF9, RP3-370M22.8, RP11-234N17.1, EEF1A1P41, PTPN22, CCDC28A-AS1,
AC024082.4, RPL30P11, RPS17P5, RPS17P2, ILDR1, RPS19P3, CLEC2D, RPL36AP55, CNBD2, RPS3AP42, RPL31P7, RP4-814D15.2, TASL, NPM1P27, RP1-181J22.1, RGS2, RPL31P35, TTLL10, CYP17A1, TENT5C, RPL34P27, RP11-360D2.2, RPL23AP16, RP11-175B9.3, RPSAP21,
DIRAS2, RPL24P8, GPR132, GPR183, AL928654.7, RPS15AP16, RPS15AP11, RPL7P29, RPS27P23, CTD-2301A4.1, FRMD8P1, DGKB, AL132640.1, AKNA, RP11-346C16.1, RPL17P11, TMPRSS7, AC133965.1, RP11-195C7.2, RP11-483G21.3, AP006285.1, AP006285.2, SASH3, PLA2G2C, RPL37P1
